# regulation of muscle system process

Organism: Bos taurus
Source: Gene Ontology annotations
Aspect: biological process
Evidence codes: IEA electronic annotation

Any process that modulates the frequency, rate or extent of a muscle system process, a multicellular organismal process carried out by any of the organs or tissues in a muscle system.

Genes annotated directly (2):
- ACTN3 (actinin alpha 3): involved in, IEA
- SCN5A (sodium voltage-gated channel alpha subunit 5): involved in, IEA

Further genes annotated to more specific terms (98):
TNNI3 PROK2 CALHM5 ANXA6 SPX TIFAB JUP FBXO32 DSC2 C5H12orf57 TRPM4 MTPN GLRX3 ADRA1B DSP KCNQ1 P2RX4 FKBP1B ADRB3 CAMK2D NOS3 ADRB2 ZC3H12A GATA5 FOXO3
LOC783879 SOD1 RNF207 ADRA2A NOL3 CHRM2 AKAP9 ATP2A1 ADRA2C TNNT2 CAV3 ATP1A2 GRK2 MYOCD EDN2 CALM2 SRF CACNA1C GJA5 LOC112445968 LMCD1 IGFBP5 F2R ADRA2B PLN
CTNNA3 CAMK2G PRKCA ADRA1A CHRM3 ANK2 SMAD7 MYOG DOCK4 ATP2B4 CACNB2 RYR2 TACR2 SLC8A3 DOCK5 EDN1 ATP1B1 HAND2 FKBP1A SLC9A1 OXT KCNMA1 SCN10A NEUROG1 ZDHHC21
NMU AKAP6 ATP2A2 MEF2A IGF1 A0AAF6ZA83 MYH7 SCN4A GPER1 TNNT1 NPPA HCN4 KCNJ2 PARP1 MYLK BMP10 STRIT1 KBTBD13 OXTR PDE9A TNNT3 NOTCH1 TNFRSF1A

Identifier: GO:0090257
Parent terms: is a regulation of system process
Regulates: regulates muscle system process
Child terms with annotated genes: regulation of muscle contraction (76); regulation of muscle hypertrophy (22); regulation of muscle adaptation (27); regulation of relaxation of muscle (7)
